abdominal dorsal adult muscle precursor cell
Drosophila melanogaster, FlyBase phenotype annotations (phenotypic class, or the anatomical structure affected)

An adult muscle precursor cell that is located in the dorsal-most cluster of adult muscle precursors in an anterior abdominal segment. This cluster begins life as a single cell associated with the intersegmental nerve (Bate et al., 1991) and connected to abdominal adult muscle precursor cells in the same segment by filopodia (Figeac et al., 2010). The cluster remains associated with this nerve through most of development, but migrates to the epidermal histoblast nests where muscle formation is initiated during metamorphosis (Bate, 1993).

Identifier: FBbt:00003235
Synonyms: DAMP; DaP; dorsal adult muscle precursor; dorsal adult muscle precursor cluster abdominal; dorsal adult precursor
Parent terms: is a abdominal adult muscle precursor cell; part of anterior abdominal segment
Child terms with annotated genes: abdominal 1 dorsal adult muscle precursor cell (1); abdominal 2 dorsal adult muscle precursor cell (1); abdominal 3 dorsal adult muscle precursor cell (1); abdominal 4 dorsal adult muscle precursor cell (1); abdominal 5 dorsal adult muscle precursor cell (1); abdominal 6 dorsal adult muscle precursor cell (1); abdominal 7 dorsal adult muscle precursor cell (1)

Genes whose perturbation gives this phenotype (2):
- Ilp6 (Insulin-like peptide 6): Ilp6<41> (third instar larval stage) PMID:26650355
- hid (head involution defective): hid<A329> PMID:20463031

Further genes annotated to more specific terms (1):
- numb (numb)
